PMC10224979-41598 2023 35468 MOESM4 ESM.xlsx-1279 Converted Down genes-Supplementary File 1 DEGs FECD Vs Control
Homo sapiens, Enrichr library Rummagene signatures

Study: PMC10224979
Set type: gene sets mined from supplementary tables of open-access papers
Resource: https://rummagene.com/

Labelled down (1029):
A4GALT, ABHD5, ACADSB, ACHE, ADAMTS1, ADAMTS4, ADGRF4, ADK, ADM, ADRA2A, ADRB1, AHCTF1, AHCYL1, AHSA1, AK1, AKIRIN2, AKR1B1, AKR1B10, AKR1B15, AKR1C1, AKR1C2, AKR1C3, AKR1C4, ALAS1, ALDH1A1,
ALDH3A1, ALDOC, ALKBH5, AMD1, AMIGO2, AMPD3, ANGPTL4, ANKRD22, ANKRD34A, ANKRD37, ANXA8, ANXA8L1, AOC2, AOC3, AP1S2, APLP1, APOBEC3B, APOBEC3D, APOBEC3F, APOBEC3G, APOBEC3H, AQP1, AQP3, AREG, ARF4,
ARF6, ARG2, ARHGAP20, ARHGAP24, ARID5A, ARL14, ARL4D, ARL5B, ARL6IP1, ARTN, ATF3, ATF4, ATG101, ATOSB, ATP1B1, ATP5F1B, ATP5F1D, ATP5MK, ATP6V1G2, ATPAF1, B3GNT8, BAAT, BAG3, BAG5, BAZ1A,
BBC3, BCAS2, BCCIP, BCL2L12, BEND5, BEX1, BEX2, BHLHE40, BHLHE41, BIRC3, BLOC1S2, BMAL1, BMP2, BMP7, BNIPL, BPGM, BRD2, BTG1, BYSL, BZW1, C2CD4A, C2CD4B, CA10, CA3, CALML3,
CALY, CAPNS2, CASZ1, CCDC59, CCDC71L, CCDC85B, CCDC86, CCK, CCNE1, CCNG2, CCNL1, CCNYL1, CCNYL2, CCNYL3, CCT2, CCT5, CD44, CDC42EP2, CDC42EP3, CDC42EP4, CDCP1, CDH1, CDH13, CDK17, CDKN1A,
CDKN1B, CDKN2AIP, CDKN2D, CDR2, CDR2L, CDT1, CEBPA, CEBPB, CEND1, CFAP210, CHAC1, CHD1, CHD2, CHEK1, CHIC2, CHML, CHMP1B, CILP2, CITED4, CKB, CKMT1A, CKMT1B, CKS2, CLCA2, CLCA4,
CLCF1, CLDN1, CLDN4, CLDN7, CLP1, CMC2, CNTF, CNTN4, COBLL1, COL17A1, COL7A1, COQ10B, COX5B, COX7A1, COX7B, CP, CPEB2, CPXM2, CRABP1, CRABP2, CRACDL, CRIP1, CRKL, CRLF1, CRTAC1,
CRY1, CRYAB, CRYBG1, CRYBG2, CSF3, CSRNP1, CSRP2, CTH, CTSL, CTSV, CX3CL1, CXCL1, CXCL17, CXCL2, CXCL3, CYCS, CYLD, CYP1A1, CYP1B1, CYP27B1, CYP4F11, CYP4F12, CYP4F2, CYP51A1, CYSTM1,
DACT3, DAPL1, DBF4, DBNDD1, DCC, DCT, DCUN1D3, DCXR, DDIT3, DDIT4, DDIT4L, DDX21, DDX3X, DEDD2, DENND2C, DENND5A, DGCR6, DGCR6L, DIAPH1, DLL4, DMRTA2, DNAJA1, DNAJA2, DNAJB1, DNAJB11,
DNAJB4, DNAJB5, DNAJB6, DNAJB9, DNTTIP2, DPM1, DRAP1, DSC2, DSC3, DSEL, DSG1, DSG2, DSG3, DSP, DUSP14, DUSP5, DUSP6, DUSP7, DYNC1LI1, EDAR, EEF1A2, EFHD1, EFHD2, EFNA3, EFNB1,
EFNB2, EGF, EGLN3, EHD1, EHF, EID3, EIF1, EIF1B, EIF2AK3, EIF4A2, EIF4A3, EIF4E, EIF5, ELF3, ELK3, ELL, ELL2, ELL3, ELOVL5, EMC6, EMD, EMP1, EMP2, EPGN, EPHA2,
EPHB1, EPHB3, EPOP, EPPK1, EPS8L1, ERICH5, ERO1B, ERRFI1, ESRP1, ETF1, ETS1, EVA1A, EVPL, EZH2, EZR, F3, FA2H, FABP5, FABP5P3, FAM110C, FAM222A, FAM53C, FAT2, FBXO2, FBXO30,
FBXW7, FCGR2A, FEM1C, FERMT2, FGF2, FGFBP1, FGFR3, FKBP4, FKBPL, FLRT3, FOSL1, FOXO3, FOXP2, FOXQ1, FSCN1, FTH1, FTL, FXYD3, G0S2, G6PD, GABPB1, GADD45A, GADD45B, GADD45G, GALNT9,
GALR2, GAP43, GARIN5B, GBE1, GCC1, GCH1, GCLM, GDF15, GDF9, GEM, GHITM, GJB2, GJB3, GJB4, GJB5, GJB6, GLA, GNA13, GNAI1, GNL3, GON4L, GOT1, GPHA2, GPR3, GPR61,
GRB10, GRB7, GRHL1, GRHL3, GRID1, GRPEL1, GSPT1, GTF2B, GTF2F2, GTPBP4, H1-10, H1-2, H1-4, H2AC25, H2AC4, H2AC8, H2AX, H2AZ1, H2BC18, H2BC26, H2BC5, H3-3A, H3-5, H4C1, H4C11,
H4C12, H4C13, H4C14, H4C15, H4C16, H4C2, H4C3, H4C4, H4C5, H4C6, H4C8, H4C9, HABP4, HAPSTR1, HAUS2, HAUS8, HBEGF, HCAR2, HCAR3, HDAC5, HDGF, HDX, HES1, HIF3A, HIGD1A,
HILPDA, HK1, HK2, HLX, HMCES, HMGA1, HMGCR, HMGCS1, HMOX1, HNRNPAB, HNRNPF, HNRNPH3, HPCAL1, HSD11B1, HSD17B8, HSPA14, HSPA1A, HSPA1B, HSPA2, HSPA4L, HSPA5, HSPA9, HSPB1, HSPH1, ICAM1,
ID2, IDH3A, IER3, IER5, IFFO2, IFIT2, IFITM10, IFRD1, IGLON5, IL11, IL1RN, IL20RB, IL23A, IL6, ILF2, ILRUN, ING1, INHBA, INSIG1, INTS6, INTS6L, IPMK, IRAK2, IRF1, IRF6,
IRS2, IRS4, ISCA1, ISOC1, ITPKC, ITPRIP, IVNS1ABP, JAK1, JMJD6, JPT1, JUND, KATNA1, KBTBD2, KBTBD8, KCNE4, KCNJ2, KCNK1, KCTD4, KCTD9, KDM3A, KDM6B, KDM7A, KHDC4, KHDRBS3, KIAA0513,
KIF1A, KIF21A, KLF10, KLF11, KLF16, KLF5, KLF9, KLHL15, KLHL21, KPNA2, KPNA4, KRT12, KRT13, KRT14, KRT15, KRT16, KRT17, KRT24, KRT4, KRT5, KRT6A, KRT6B, KRT6C, LAD1, LAMB3,
LGALSL, LIF, LMNA, LMO4, LONRF3, LPXN, LRATD1, LRIF1, LRRC8A, LRRFIP2, LRRN3, LSAMP, LURAP1L, LUZP1, LY6D, LYAR, LYPD3, MAD2L1BP, MAFF, MAFG, MAL2, MALL, MANF, MAP1A, MAP1B,
MAP1LC3B, MAP1LC3B2, MAP2, MAP2K1, MAP3K8, MAPK6, MAPRE1, MARCKSL1, MARK1, MARS2, MAT2A, MCHR1, MCL1, ME1, MED26, MEIS1, MEX3A, MEX3B, MFSD2A, MIMS1, MLF1, MLLT11, MMP3, MN1, MOAP1,
MPC1, MPC2, MPZL2, MRGPRX2, MRGPRX3, MRPS24, MSMO1, MSX1, MSX2, MT1X, MT2A, MT3, MTFP1, MTHFD2, MTHFD2L, MTSS1, MUC15, MUC16, MUC21, MXD1, MXRA7, MYH14, N4BP3, NAA50, NAB2,
NAMPT, NDRG1, NDUFAF4, NDUFB9, NECTIN4, NEDD4L, NEDD9, NEFH, NEFL, NEFM, NES, NET1, NFE2L2, NFIL3, NFKB2, NFKBIA, NFKBIB, NFKBID, NFKBIE, NFKBIZ, NGDN, NKAPL, NKX3-1, NOB1, NOCT,
NOG, NOLC1, NOP16, NOP2, NOS2, NOVA1, NQO1, NR1D1, NR4A2, NR4A3, NRARP, NRIP1, NRIP3, NTRK2, NUDT10, NUDT11, NUDT15, NUFIP1, NUP153, NUP62CL, NXF1, NXT1, ODC1, OPCML, OR2H2,
OSER1, OSGIN1, OTUB2, OTUD1, OVOL1, PALS2, PARD6B, PATE2, PAX6, PCDH1, PCF11, PCP4L1, PCSK5, PDCD4, PDK4, PDXP, PEDS1, PEDS1-UBE2V1, PEG10, PEG3, PELO, PERP, PFDN2, PFKFB3, PFKFB4,
PGAM1, PGAM4, PGD, PHF13, PHF23, PHLDA1, PHLDA2, PIM2, PIR, PITHD1, PKP1, PKP3, PLA2G2A, PLAUR, PLCH2, PLIN2, PLIN3, PLPP1, PLPPR5, PMAIP1, PNMA8B, PNP, PNPLA8, PNRC1, POF1B,
POLE3, POLR1E, POLR1G, PPIF, PPM1D, PPP1R14C, PPP1R15A, PPP1R15B, PPP1R18, PPP2CA, PPP3R1, PPP4R3A, PPTC7, PRDX1, PRELID3B, PROM2, PRRG4, PRRX1, PRSS8, PSAT1, PSMD2, PSME3, PSME4, PTGS2, PTN,
PTP4A1, PTTG1, PTTG2, PTTG3P, PTX3, PVALB, PYCR1, PYGO2, RAB1A, RAB21, RAB32, RAB33A, RAB38, RAB3A, RAB5IF, RAB8B, RAB9A, RABGEF1, RAC3, RAET1E, RAET1G, RAET1L, RAI2, RALYL, RAN,
RAP2B, RASD1, RASGEF1B, RASSF1, RASSF8, RASSF9, RB1CC1, RBBP6, RBP7, RCOR1, REL, RELA, RELB, RELT, RFXAP, RGMA, RGS16, RGS4, RHEB, RHOB, RHOF, RHOV, RHPN2, RHPN2P1, RIPK2,
RIPK4, RIT1, RLF, RLIM, RND3, RNF103, RNF11, RNF113A, RNF114, RNF122, RNF19B, RNF39, RNF6, RP2, RPAP3, RPL22L1, RPS26, RPS26P11, RPS6KA5, RRAGD, RRAS2, RRM2B, RSBN1, RSRC2, RUSC2,
RYBP, S100A14, S100A16, S100A2, S100A3, S1PR3, SACK1A, SACK1B, SASH1, SAT1, SBDS, SCEL, SDC1, SDC4, SDCBP, SDCBP2, SDE2, SDF2L1, SDHA, SEC24A, SELENOK, SEMA7A, SERP1, SERPINB2, SERPINB5,
SERPINE1, SERTAD1, SERTAD2, SERTAD3, SERTM1, SESN2, SFMBT2, SFN, SFPQ, SGK1, SH3GL3, SIRT1, SIX4, SLC15A4, SLC16A1, SLC25A33, SLC25A44, SLC38A2, SLC39A14, SLC41A1, SLC4A7, SLC7A1, SLC7A11, SLC8A3, SLCO3A1,
SMAGP, SMN1, SMN2, SMOX, SMTN, SMURF2, SNAI1, SNAPC1, SNIP1, SNRPB, SOCS1, SOD3, SOWAHC, SOX15, SOX7, SOX9, SP4, SPAG9, SPARCL1, SPINK5, SPRR1B, SPRR2A, SPRR2B, SPRR2D, SPRR2E,
SPRR2F, SPRR2G, SPRY2, SPSB1, SPTY2D1, SPX, SQLE, SQSTM1, SRF, SRSF2, SRSF3, SRXN1, ST14, STC1, STIP1, STK26, STX11, STX3, SULT2B1, SYAP1, SYT8, TACR2, TACSTD2, TAF13, TAF4B,
TAF7, TALDO1, TBCC, TCEA3, TCP1, TENT5A, TENT5B, TFAP2A, TFAP2C, TFE3, TFG, TGFA, TGIF1, THOC6, TIAM1, TICAM1, TIFA, TIGD3, TIMM17A, TIMM23, TIMM23B, TIPARP, TMED5, TMEM102, TMEM107,
TMEM11, TMEM132C, TMEM40, TMEM74B, TMOD1, TMPRSS11D, TMPRSS4, TNFAIP3, TNFRSF10A, TNFRSF10B, TNFRSF10C, TNFRSF10D, TNNI2, TNS4, TOB1, TOB2, TOPORS, TOR1AIP1, TOX4, TP63, TPPP, TPPP3, TRA2B, TRIB1, TRIM16,
TRIM16L, TRIM29, TRIM36, TRMT10C, TRPV3, TSC22D2, TSC22D3, TSPYL2, TUBA1C, TUBA4A, TUBB2A, TUBB4B, TUSC1, TWIST1, TWNK, TXLNG, TXN, TXNRD1, U2AF1, UAP1, UBAP1, UBC, UBE2D1, UBE2D3, UBE2M,
UBE2N, UBE2NL, UBE2S, UCHL3, UCN2, UCP1, UFM1, UGDH, UNC5B, UPK1B, UPK3BL1, UQCC4, UQCRB, UQCRC1, UQCRFS1, UQCRFS1P1, UQCRH, UQCRHL, USP10, USP2, USP38, UTP18, VAPA, VAT1L, VAV3,
VBP1, VDR, VEGFA, VPS37B, WASF3, WBP11, WDR43, WDR47, WEE1, WNT11, WTAP, XBP1, XDH, XKR9, YAF2, YARS1, YPEL5, YRDC, YWHAG, YWHAQ, YWHAZ, YY1AP1, ZBTB2, ZBTB21, ZBTB43,
ZBTB7B, ZBTB9, ZC3H12A, ZEB1, ZFAND2A, ZFAND5, ZFP36L1, ZFP37, ZFP91, ZNF143, ZNF281, ZNF296, ZNF367, ZNF503, ZNF574, ZNF593, ZNF593OS, ZNF597, ZNF622, ZNF703, ZNF750, ZNG1A, ZNG1B, ZNG1C, ZNG1E,
ZNG1F, ZNRD2, ZPR1, ZSWIM4
